Organism: Homo sapiens
Source: ChEA3 tissue library, prostate
Content: genes co-expressed with the factor in samples of this tissue

Co-expressed genes (300):
IZUMO1, CRX, CD3G, UPB1, RP11-44F14.1, IL12RB1, SLC52A1, SCN3B, MEFV, TMEM213, TMPRSS11B, SCRG1, IDO2, TMEM78, MAP3K15, MPP4, CFAP221, TMEM105, CCDC158, RPH3A, KCNA7, SLC24A4, DRAXIN, TMEM266, TNIP3,
FBXW12, LRRD1, ATCAY, MYO15A, C12orf60, RP5-994D16.11, USHBP1, LRRC74B, LIN28A, OR7D2, TCEANC, MRPS17P1, OTOA, MORN3, ZNF101, NR5A2, CFAP97D1, RP11-809N15.3, FADS6, IZUMO2, TCF23, GSDMA, STRC, ZNF835, RPL21P135,
NANOG, CTCFL, FOXL2NB, RP11-2I17.1, CHRM5, RASGRP4, EFCAB5, RP11-386I23.1, PRSS40A, TCEANC2, CSF2RA, ZC3H12D, AC010886.2, LRRC2, CPT1C, SLIRP-OT1, ZBTB8A, PANO1, TRIM73, AC008914.1, FFAR2, SLC7A14, RP11-229P13.2, C1orf167, CFAP74,
FBXO48, ARL11, CHST6, SHE, L1TD1, NUGGC, FAM106A, AL365202.1, SPMIP5, SLC4A8, RP11-460G11.2, SLC1A6, RHD, RP11-124D2.7, AC016712.1, LAX1, GIPR, KIF6, GPR83, BCL2L14, NOS2P3, ANGPTL7, ZBP1, AK7, MAS1,
DDX50P1, NANOGP1, SAG, NMNAT1, ASB18, ZBTB8B, AL049794.1, CIMIP5, ALG14, RP11-111M22.2, INPP5B, TTC16, SLC26A8, CCL28, IARS2P1, AICDA, HNRNPA1P68, RPS6P20, YWHAQP5, CHRNB4, NDE1P2, DRC8, TTC34, MORN1, FCRL2,
CELA2A, RP11-58E21.1, RP11-15G8.1, CNGB1, CCDC157, RP11-454F8.2, RP5-1065J22.4, AGBL4, PRSS27, TMEM116, AC007326.1, C2orf81, AC004824.1, AC004824.2, RP11-586D19.1, MOBP, TM4SF20, CA5A, ABCB5, ZNF284, CYP27C1, CROCCP3, OLA1P2, GAPDHP72, ZNF208,
CD209, RP11-624J6.2, CACNG8, AJAP1, TMEM236, ZFP42, HCAR1, BNIP3P37, TSLIG3C, ZNF396, OPRD1, FAM178B, KLRG1, FAM181B, CTD-2192J16.17, BEND2, ART4, TIPE3, GRM6, RP5-1000K24.2, OPRM1, LRRC37A5P, RIPPLY3, VWA5B1, TEX35,
HECW2, WTAPP1, NIM1K, C5AR2, HTR3B, GRM4, NME6, RP11-382D8.5, CA14, NCMAP, FGGY, CLLU1, TLCD3B, HMGB3P9, RP11-177B4.1, KCNAB3, ATP1A4, EPS15P1, P2RX7, DEPDC4, AARD, EIF2S2P5, RP11-270M14.1, RP5-859M6.1, DNAI4,
ISLR2, GPN2, ZBTB3, SPN, RP11-730A19.5, CELA2B, DCDC2B, RP5-1063M23.3, LLNLF-187D8.1, RP11-77H9.1, NPFFR1, P2RX5-TAX1BP3, SLFNL1, CTB-167G5.6, SEC14L5, AKNAD1, SLC30A2, RP4-631H13.6, SLC28A2, FLJ42102, DOCK8-AS1, BCL2L15, RP11-74M13.4, ACTG1P9, MASP2,
RBM22P2, CTRC, DNAAF1, AGMAT, CCR4, AC156455.2, IRGM, SPP2, IQCC, CIDECP1, SCN1A, CELA3B, TNFRSF9, PTGES3L, ST8SIA5, RP11-153I24.5, RP11-201O14.1, CTB-159G17.3, RP11-762H8.2, P3H1, AC004076.7, RP11-275F13.3, RP1-39G22.4, FPGT-TNNI3K, RP11-680E19.1,
AC004980.9, CD300LD, ZIM3, CABP4, SLC2A3P2, PGBD4, ANKS4B, GRK7, PRDM7, IGHVII-20-3, IL12B, KBTBD12, MYOM3, AP4S1, C13orf42, ARIH2OS, HRH4, GOLGA6L22, SLC5A9, LURAP1, FAM110D, RP4-591B8.2, RP11-331G2.6, SLC16A4, XKR4,
RP1-34L19.1, PGAM1P5, MSANTD1, STPG1, LRRC10, AC131263.1, ZNF169, PCDHB1, AMD1P4, CTC-543D15.1, NYAP2, CDC20B, RHBG, MKNK1, DUSP28, ACP7, SLC2A14, GJD4, NOS1, CFAP92, MDS2, SLC35E2A, TAS1R1, HMGB1P39, ZNF713

Transcription factor: ZNF843 (zinc finger protein 843)
